Organism: Homo sapiens
Source: Enrichr library Rummagene signatures
Set type: gene sets mined from supplementary tables of open-access papers
Resource: https://rummagene.com/

Labelled up (79):
- COL4A5 (collagen type IV alpha 5 chain)
- CRIP2 (cysteine rich protein 2)
- PTHLH (parathyroid hormone like hormone)
- CHRNA2 (cholinergic receptor nicotinic alpha 2 subunit)
- COL1A2 (collagen type I alpha 2 chain)
- PRMT2 (protein arginine methyltransferase 2)
- PKD1 (polycystin 1, transient receptor potential channel interacting)
- TNC (tenascin C)
- TGFB3 (transforming growth factor beta 3)
- BGN (biglycan)
- DMD (dystrophin)
- LIFR (LIF receptor subunit alpha)
- CRYAB (crystallin alpha B)
- ANXA6 (annexin A6)
- DRD3 (dopamine receptor D3)
- GHR (growth hormone receptor)
- CASR (calcium sensing receptor)
- COL1A1 (collagen type I alpha 1 chain)
- LSP1 (lymphocyte specific protein 1)
- KMT2A (lysine methyltransferase 2A)
- AKR1A1 (aldo-keto reductase family 1 member A1)
- LTBP2 (latent transforming growth factor beta binding protein 2)
- COL4A2 (collagen type IV alpha 2 chain)
- HOXB6 (homeobox B6)
- PTGER3 (prostaglandin E receptor 3)
- NR4A3 (nuclear receptor subfamily 4 group A member 3)
- GUCY1A2 (guanylate cyclase 1 soluble subunit alpha 2)
- CDK13 (cyclin dependent kinase 13)
- AEBP1 (AE binding protein 1)
- IGFBP3 (insulin like growth factor binding protein 3)
- S100A4 (S100 calcium binding protein A4)
- GRM8 (glutamate metabotropic receptor 8)
- ALPL (alkaline phosphatase, biomineralization associated)
- MRC1 (mannose receptor C-type 1)
- CA7 (carbonic anhydrase 7)
- ROR1 (ROR family WNT receptor 1)
- CGA (glycoprotein hormones, alpha polypeptide)
- ACTC1 (actin alpha cardiac muscle 1)
- AQP1 (aquaporin 1 (Colton blood group))
- FCGR3B (Fc gamma receptor IIIb)
- RGS3 (regulator of G protein signaling 3)
- NFKB2 (nuclear factor kappa B subunit 2)
- COL5A2 (collagen type V alpha 2 chain)
- CD70 (CD70 molecule)
- CSF2RA (colony stimulating factor 2 receptor subunit alpha)
- SPARC (secreted protein acidic and cysteine rich)
- ELN (elastin)
- GSN (gelsolin)
- MT2A (metallothionein 2A)
- COL6A2 (collagen type VI alpha 2 chain)
- MFAP2 (microfibril associated protein 2)
- VCAM1 (vascular cell adhesion molecule 1)
- DNM1 (dynamin 1)
- ZIC1 (Zic family zinc finger 1)
- MT1X (metallothionein 1X)
- DHRS2 (dehydrogenase/reductase 2)
- MFAP4 (microfibril associated protein 4)
- HLF (HLF transcription factor, PAR bZIP family member)
- LMNA (lamin A/C)
- MGP (matrix Gla protein)
- VCAN (versican)
- COL11A1 (collagen type XI alpha 1 chain)
- FGFR3 (fibroblast growth factor receptor 3)
- MC5R (melanocortin 5 receptor)
- ENPP1 (ectonucleotide pyrophosphatase/phosphodiesterase 1)
- SERPINH1 (serpin family H member 1)
- ITGA8 (integrin subunit alpha 8)
- HOXA10 (homeobox A10)
- PDE1C (phosphodiesterase 1C)
- FCGR3A (Fc gamma receptor IIIa)
- PDGFRB (platelet derived growth factor receptor beta)
- C1R (complement C1r)
- COL6A3 (collagen type VI alpha 3 chain)
- AGER (advanced glycosylation end-product specific receptor)
- CACNA1E (calcium voltage-gated channel subunit alpha1 E)
- PTN (pleiotrophin)
- CHRNB3 (cholinergic receptor nicotinic beta 3 subunit)
- NOVA1 (NOVA alternative splicing regulator 1)
- SORL1 (sortilin related receptor 1)

Gene list: PMC193633-gb-2003-4-7-r46-s3.xls-Terms With Genes Up T U118-Gene
Study: PMC193633
